# SKNFI

Organism: Homo sapiens
Source: Harmonizome dataset CCLE Cell Line Gene Expression Profiles
Set type: cell line
Association: gene-cell line associations by differential expression of gene across cell lines
Measurement: gene expression by microarray

Neuroblastoma cell line; derived in 1979 from a bone marrow metastasis from a 11 year old Caucasian male with poorly differentiated embryonal neuroblastoma. (BRENDA Tissue and Enzyme Source Ontology, BTO_0004218)

High expression (643):
PHOX2A, HTR3B, ENTPD3, SYN2, TMEM35A, LRRC55, CHRNB4, GPR50, SLC6A2, PIRT, SYT9, CHRNA3, HTR3A, NPY, GAP43, NGRN, CRABP1, MORF4L1, RASGRF1, ANO6, AARS2, HYAL6P, RIIAD1, C11orf96, UBE2N,
STX2, FAM131A, DLK1, RIMS4, MFAP1, GAL, FAM222A, DOK4, ZAR1, DBH, SPATA22, DLGAP2, TRPV3, KCNT1, SLC5A7, LMO1, LOC441666, TENM4, NTRK3, HSD11B1L, TUB, RIMBP2, LRRC49, CYB561, LOC644135,
NPBWR2, FAM163A, LOC340017, CHRNA5, ZNF235, ERICH6, TBX3, SLC4A8, METTL21EP, ELAVL4, KIF21A, PSMD9, SMUG1, STRA6, FNDC3A, PHOX2B, DIABLO, TAF1L, SLC7A14, ADAD1, SCN3B, TMEM151B, CCDC184, CTNNA2, PCDH15,
ASTN2, APLNR, CHRM1, MYRIP, SPEM2, HS6ST3, TMOD2, CNGB1, UBL7, GNAO1, CFAP20, DNAAF4, LOC151174, FAIM2, OR1C1, SYT1, GPR22, DNAH10, SNX7, PLXNA2, KCTD10, KCNA6, C12orf76, TKTL2, VIP,
FLJ35816, CDK5, CNTFR, ANK2, P2RX3, OPRM1, SSTR2, CYSLTR2, HAND1, KCTD2, DRC2, CRH, SERP2, TMOD1, KIF5A, CCDC54, TSPAN18, OR2J3, ARHGEF28, FAM32A, TVP23A, CCDC33, AKAP11, SMARCD1, LOC100506504,
TAFA5, TLN2, TAC3, MCHR1, NPY2R, PCDHAC1, ZNF560, LOC440117, PRSS12, SCG3, NFKBIE, MAGEB1, ASTN1, SBNO1, HABP4, EXOC4, COL6A6, VPS33A, EMC4, SPATS1, RIMS3, TPTE, THAP10, ING4, GFRA2,
SMAD9, LMX1A, ARPP19, LONRF2, RAB39A, SEMA6D, NOX3, SLC10A4, TRHR, FAM219A, TMEM108, PDZD4, GATA2, PHKG1, C8orf48, CELF3, MAB21L1, SLC18A3, NBEA, PRPH, RIC3, DDC, DGKI, RPAP1, SGSM1,
CHST8, PTPN9, ZNF780A, SLC7A13, EIF2B1, RAB3C, ST6GALNAC3, CCDC25, GABRB3, ACE, ZNF221, SPSB4, AQP10, ZKSCAN7, RGS5, CEP44, MAGEL2, BEGAIN, DNM1L, LRRC63, TTL, LOC401176, CDC5L, SFSWAP, TTBK2,
RAPGEF4, UBE2NL, MMD, UNC5B, TTC9B, RB1, PCDHGB6, CATSPERT, LRRC8B, C3orf18, OGDHL, TSG101, UBR1, PAFAH1B1, MARCHF11, RET, ADCYAP1R1, SLC7A2, RTL5, RNFT2, GUCA1A, TTBK1, CHL1-AS2, EDC3, FSCN3,
FBXO8, CRISP1, FANCI, DUSP4, SEC61A2, MYL6B, TAAR1, TMEM169, SLC18A1, SYT11, NKX6-1, STMN4, ZWILCH, CIAPIN1, GALR1, MAB21L2, LMNTD1, TTC8, HPCAL4, DRC12, LINC00305, PURG, DISP3, TLX2, EML6,
ARHGAP26, LOC145783, TCTN2, HAND2, NSG2, ACTR8, RSPH9, NEFL, ZNF717, HEATR5A, GNG3, CLXN, MAP6, LOC100130700, RUNDC3A, DNAH6, CLVS2, PRLHR, STMN2, OAZ2, ZSCAN23, ARL6, FKBP1B, CSNK1G1, AKAP6,
NECAP1, SNX11, HTR1E, ZSWIM2, ZNF200, ATXN2, ZSCAN12P1, SHD, FSD1, ST8SIA2, GPR25, VAT1L, GALNT8, PXYLP1, MAP3K12, FAM169BP, CLASP2, NEMP1, MAGEE2, NKIRAS2, RNF217-AS1, OR10A4, MTUS1, PCBP3, IL11RA,
DPP8, TFCP2, ZNF780B, PCP4, PCDH19, SMAD1, UNC5C, SMARCAD1, BAALC, COPS7A, OR2J2, EDNRA, FSCB, CCL8, GNL1, PRUNE2, RPS6KC1, OPRPN, PRC1, USP6, DRD3, NUDT10, PPP4R3C, ARID2, TCEAL7,
CHGA, GRIN3A, LYPLA2, MGC15885, SLC22A24, PSME3IP1, LRP2BP, C2CD2L, CDAN1, QDPR, KIF26A, ADAM22, EYA1, GFOD3P, MAGEB6, NDN, LOC100507140, ABCG4, SYNPO2, CPT1C, PKIA, HAND2-AS1, IZUMO2, EXTL2, SCG2,
RPE65, RNF182, IGHV3-73, DPP6, FLJ37201, NEFM, KCNAB1, TMEM198, ISL1, MPHOSPH8, KLHL13, TIMM10B, UCK1, ACTR6, PRSS30P, ACVR1B, EML5, TBCEL, NRSN1, SEC11A, RNF20, LOC100507201, LEPROTL1, GPR19, RNF34,
UNC79, FEV, FRS3, PNMA2, ZIM3, ZC3H10, COQ10A, OBP2B, SOAT2, PPM1E, SIX6, ZBTB39, FAM174A, CUX2, LRRC4B, KNSTRN, NPHS2, NECAB1, TMEM59L, JPH4, FAM162B, SPINDOC, LOC100507599, SCN7A, STMN3,
C14orf132, SLC28A2, FAM131B, SLC30A8, CALM2, RPGRIP1, CNTN2, RMST, PCDH9, CCNYL2, MAPK10, ATXN3L, PCA3, NKIRAS1, GPR137C, VPS39, SSUH2, TMEM237, KRTAP4-12, CHL1, MTMR9, GRK3, RAB2B, CAMK1G, EPB41L5,
ATP6V1G2, MYG1, L3MBTL1, HDGFL3, WDR47, TCF7L2, LOC728485, AANAT, EGFLAM-AS2, TUBA1A, DNAJC14, STOM, LOC100506274, RD3, DAXX, CFAP52, TEX14, CISD2, ZSCAN2, CLCA1, COG1, CCNDBP1, ATCAY, PLPPR5, REDIC1,
YRDC, FRMD8P1, PCM1, CSRNP2, SVOP, ZC3H12B, LINC00486, ATP6V1B2, CD2BP2, TMC2, DYRK4, MATCAP1, PRM3, STX1B, NALF1, THSD7A, SNU13, DCTN2, MED17, DIRC1, MRAP2, ZNF233, FAM135B, TMEM130, CASP3,
RBMS3, KIF5C, FGL1, TMEM132C, CACNG2, ZNF490, ZNF510, CROCCP3, PHF21B, PGLYRP3, LOC574538, CRNKL1, EFR3B, FRMD3, ELL2, DPM2, TMTC1, RPH3A, ARHGAP36, PCDHB10, SLC5A12, DNAL1, KRTAP3-2, OLFM1, SPANXA2-OT1,
SHISA2, SSX3, MLLT11, DYNLT2, AP3B2, DAZAP2, HMBOX1, FRMPD1, PRKN, CRMP1, CCDC77, ACRV1, LOC91450, TRO, RNF133, ZFTA, BUB3, SSH2, CBR4, ATP7A, PCDHB8, MFAP3, KLF13, EML4, LINC01963,
MTNAP1, SNRK, SNX1, DKK2, GRIK5, WDR48, FAM186B, LOC100507600, TRAV34, PLXNA4, EAF1, PCDHB6, DZANK1, KRTAP4-8, LINC01561, ZDHHC17, ABCD2, GK2, SPTBN4, AAGAB, GNG8, CNGB3, TRIB2, GRIK2, APOBEC4,
VCF1, ADCYAP1, MOAP1, SUPT20H, CD163L1, CD209, LOC441601, LRRC47, CEP162, KRTAP4-3, TIGD7, ALK, ERCC3, RACGAP1P1, ADGRE3, KCNK10, VPS33B, PIN4, KLHDC8B, LOC100130856, S100A7A, TRAV16, LOC154872, IKZF4, IRS2,
H2BC1, MTMR6, TNNT2, ARF3, SHISA6, ZNF75A, EPB41L4B, BTBD1, RACGAP1, MARCHF4, TRIM36, GPC2, KLRD1, SEZ6L, TMT1A, DNAJC18, PRKAG1, KCTD12, CERS5, CLEC4F, ARF2P, MTMR7, NAB2, SLAIN2, RND2,
SENP1, CC2D2B, DOLPP1, WDR87, DNAJB5, NUDT11, TRAPPC4, PIBF1, ZNF300P1, SLC35B4, HS3ST5, LHFPL4, GNB1, APLP1, CDC42, PDE3A, RHEBL1, MAGEA10, GDNF, OTUD7A, SCN1A, TFAP2B, PATE2, CCR8, LOC400940,
ULK4, SPMIP8, SRSF12, CELF6, POMC, GHSR, EDDM3A, PHF13, PPP1R17, PTGFR, CDKN1B, LOC728392, MACO1, KCNA5, B3GAT1, SLC25A14, TSSK2, LOC100506675

Low expression (316):
LOC100128374, LOC100506368, IGHV1-46, EXOC3L1, COA6, FH, TRAV8-3, CCDC17, LCN1, DNAH11, COA8, PPA2, DDX41, TMEM267, ELK4, ICAM4, MAPK9, DISC1, NPM1, CHCHD7, CALHM3, B3GALT4, EXOC8, C1QTNF1, AGPAT2,
ABTB2, HTR1F, HMGA1P4, LMAN2, CALHM4, B4GALT7, RREB1, RGS9BP, TIFA, AP5B1, SLC2A9, TYK2, NBN, ATG4D, SLC39A8, CANX, TMEM123, NOTCH2, C2CD4B, ELP4, ACSBG1, CRYAA, SCNN1B, APRT, FDX2,
GREP1, TARBP1, ACTA1, FYCO1, MAFK, IFNA16, CSHL1, RRBP1, TPCN1, IMPA2, SIPA1L3, MRPL11, ZNF565, MAML1, NT5DC1, DIRC3, ORM2, AKNA, SMTN, WNT10B, TSC22D4, MAIP1, HYKK, ZHX3, ZNF692,
SUN2, PADI1, DESI2, SIVA1, WWP1, MRGBP, MS4A8, SLURP1, DIP2A, PGAP2, NEUROD2, EDIL3, HLA-DMB, TMCO4, NSMCE1, CD19, MGAT4B, HLA-F-AS1, DEFB123, ZFP62, SAT1, CBR3-AS1, ARID5A, DRD5, CCKBR,
RUFY1, RAD51B, OSTF1, MGAT1, TMED9, S100A5, NANS, NEK6, LINC00545, RTL10, C19orf18, DAP, RUNX1, MIR29C, LGALS9, STX3, AGRN, ALDOA, RAB29, CMC1, IL10RB, SYT15, PHGR1, TBC1D9B, EDEM2,
HIGD2A, NMRK1, ENOX2, STT3A, TGIF2, ACKR5, PLEKHF2, TCF25, CYB5R1, OR10H2, ELF4, ATP6V0E1, SNHG7, FBXL4, TAS2R3, ADSS2, THUMPD2, PITRM1, UROS, MAB21L4, CLTB, ZNF584, PIK3CD, ZDHHC23, PHC3,
AMER1, PABPC3, TCFL5, ERGIC1, KPLCE, BRPF3, RAB9A, KANK1, NAPRT, HHLA1, P4HTM, BFSP1, GLB1, TALDO1, PRNP, GGT5, MGC27382, ALG6, TMED1, ITPRID2, SNAI1, NABP1, CLCF1, REG3G, MYCBPAP,
HIBADH, ZNF335, RPL10, OSR1, ENTPD6, PPIF, DRICH1, MRPL36, ANKRD2, PCNX3, EIF4G1, CFAP410, HBG2, MT4, MAP2K3, PHKA2, SELL, SNHG3, TINCR, PI4K2B, ERCC2, SIPA1L1, PTDSS1, ALDH3A1, COMT,
VPS37D, RDH10, APOH, TREX2, CINP, YBX3, ARID4B, SLC35F2, TMEM143, CABP2, TCIRG1, TTC36, XYLT2, GADD45B, BRD7P3, NUP54, USP25, WWTR1-AS1, ZFPM1, MTFR1, SMYD2, PPFIBP1, MMP9, CCNK, LOC644794,
CD99, EPCIP, PRX, LOC100129935, TMEM109, GUCY2D, B3GALT6, MED11, AGA, IRF2BP2, LINC01587, CRYL1, LRRK2, DENND1B, GRIK1-AS2, ARC, APOBEC3D, TMEM39A, TSPAN1, PFKFB3, TRIP10, FAHD2A, CEP63, PNMA3, RABGAP1L,
RBM34, RBM3, GAS8-AS1, MRPL19, SIL1, IL4R, RPN1, NPC2, SSR1, MLKL, LRRN4, SCO2, NHSL1, NOB1, MRRF, FUCA1, GMDS, EFNA4, LELP1, TBCE, IL17RC, KRTAP4-6, NCK1, CSMD2, TBC1D4,
CD244, ERO1B, TOB2, SSR3, DNMT3L, KEAP1, BICDL2, CEPT1, TNK1, JDP2, MYC, PGBD2, PTPN14, SLC35A3, ANXA2R, FGGY, ITPRIP, DCAF4, MRC2, ZFAND1, KLF2, RBP3, TXN, SLC37A2, PRKCD,
MBLAC1, BMP6, PRRX1, GJB3, SREBF1, CDCA7L, FBLN2, KCNA10, EHD4, HACL2, SLC25A41, COMTD1, RNF169, GPR108, PIGY, RBM25
